# ab81302 (C19orf21)

Organism: Homo sapiens
Source: Harmonizome dataset NURSA Protein Complexes
Set type: protein complex
Association: protein-protein complex associations by identification of protein in complex recovered using IP-MS
Measurement: protein complex by immuno-precipitation followed by mass spectrometry

Genes (96):
ACTB, ANPEP, ARHGEF2, ASAP2, ATP6AP2, ATXN7L2, BRD4, CAPRIN1, CARD9, CFAP61, CILP, CLCF1, COQ6, CSE1L, CYP2E1, DCD, DDX21, DDX5, DDX60L, DIS3, EEF1A1, EXOSC9, FLNA, G3BP1, G3BP2,
GCC1, GTF2I, H2AC14, H2BC3, HNRNPU, HSPA1A, HSPA1L, HSPA5, HSPA8, HSPB1, IDH3G, LRRC31, MDFIC, MTOR, MTREX, MUC16, MYH9, NAT10, NFAT5, NOLC1, NPM1, NUCLEOLIN, OR4C12, PC, PCBP1,
PCMT1, PICK1, POLR1C, PPP1R8, PRDX1, PRPF19, RAB37, RAB7A, RLIG1, RPL10A, RPL11, RPL12, RPL13, RPL14, RPL17, RPL21, RPL27, RPL30, RPL31, RPL35A, RPL8, RPLP0, RPLP2, RPS14, RPS15A,
RPS16, RPS18, RPS25, RPS3, RPS4X, RSPRY1, SERPINA10, SNRPA1, SNRPB, SPART, SRRM1, SRRM2, TCOF1, TGM2, TOP2A, TOP2B, TUBA1C, TUBB, ZBTB11, ZFC3H1, ZNF648
